Organism: Bos taurus
Source: Gene Ontology annotations
Aspect: biological process
Evidence codes: IBA biological aspect of ancestor; IEA electronic annotation

Genes annotated directly (1):
- SYT7 (synaptotagmin 7): involved in, IEA

Genes annotated directly: involved in, IBA (7):
- SYT1 (synaptotagmin 1)
- SYT10 (synaptotagmin 10)
- SYT12 (synaptotagmin 12)
- SYT15B
- SYT17 (synaptotagmin 17)
- SYT3 (synaptotagmin 3)
- SYT8 (synaptotagmin 8)

Further genes annotated to more specific terms (9):
BAIAP3, CBARP, HYAL3, RPH3A, RPH3AL, SCAMP5, STX1A, STXBP3, ZP3

GO term: regulation of calcium ion-dependent exocytosis
Any process that modulates the frequency, rate or extent of calcium ion-dependent exocytosis.
Identifier: GO:0017158
Parent terms: is a regulation of regulated secretory pathway
Regulates: regulates calcium-ion regulated exocytosis
Child terms with annotated genes: negative regulation of calcium ion-dependent exocytosis (2); positive regulation of calcium ion-dependent exocytosis (7); regulation of calcium ion-dependent exocytosis of neurotransmitter (1); regulation of dense core granule exocytosis (1); regulation of acrosomal vesicle exocytosis (2)
